negative regulation of growth
Sus scrofa, Gene Ontology annotations

Any process that stops, prevents or reduces the rate or extent of growth, the increase in size or mass of all or part of an organism.

Identifier: GO:0045926
Synonyms: down regulation of growth; down-regulation of growth; downregulation of growth
Parent terms: is a regulation of growth; is a negative regulation of biological process
Regulates: negatively regulates growth
Child terms with annotated genes: negative regulation of cell growth (78); negative regulation of developmental growth (21)
Aspect: biological process
Evidence codes: IEA electronic annotation; ISS sequence or structural similarity

Genes annotated directly: involved in, IEA (6):
CDKN1A PTK6 ING5 CDKN1B ALOX15B ACRBP

Genes annotated directly: involved in, ISS (7):
- MT-2B (metallothionein-2A)
- MT1A (metallothionein 1A)
- MT1C
- MT1D (metallothionein-1E)
- MT1E (metallothionein-1E-like)
- MT1F
- MT2B

Further genes annotated to more specific terms (86):
RACK1 HRG SPHK2 WWC1 PHB1 SMARCA4 GNG4 DIP2B SLIT2 PML DCSTAMP GDF2 ACVR1B CGRRF1 STK3 BRCA1 PPT1 INHBA SMAD4 RERG CDKN2D SOX17 LATS2 WWC2 TGFB2
MSTN HNF4A DACT3 WWC3 SEMA3G SLIT3 ST7L NME6 HYAL2 RTN4R TSPYL2 CDKN2AIP DCUN1D3 METTL1 RTN4 FBP1 SESN2 CCAR2 OSGIN1 OSGIN2 MEG3 ULK2 BMP10 EPHA7 TP53
MSX1 ULK1 CDKL3 TBX5 SFRP1 GAS1 RB1 DDX3X HYAL1 MAP2 CDKN2A SH3BP4 FRZB MINAR1 ADAM15 GSK3A IP6K2 SESN1 CDKN2C TGFB1 ABHD17A RBBP7 DCBLD2 GJA1 CCN3
SFRP2 DUSP10 MYOZ1 CCDC85B ENPP1 MT3 WT1 PPP1R9B STK11 PTPRJ RBP4
